GO term: dGTPase activity
Species: Xenopus laevis
Database: Gene Ontology annotations
Description: Catalysis of the reaction: dGTP + H2O = 2'-deoxyguanosine + 2 H+ + triphosphate.
Identifier: GO:0008832
Synonyms: deoxyguanosinetriphosphate triphosphohydrolase activity
Parent terms: is a triphosphoric monoester hydrolase activity
Aspect: molecular function
Evidence codes: IEA electronic annotation; ISS sequence or structural similarity

Genes annotated directly (1):
- samhd1.L (SAM domain and HD domain 1 L homeolog): enables, ISS; IEA
